# PMC8322331-41598 2021 94805 MOESM3 ESM.xlsx-a UP Transcr -UP STAT3-H3K4me3-Gene ID

Organism: Homo sapiens
Source: Enrichr library Rummagene signatures
Set type: gene sets mined from supplementary tables of open-access papers
Resource: https://rummagene.com/

Labelled up (44):
ACP3, APOL1, APOL2, ATF3, BATF, BCL2A1, CCL18, CCL3, CCL3L1, CCL3L3, CD226, CFLAR, CLDN14, CREB3L2, CXCR5, DEPP1, DTX3L, ETV6, FOXP1, GPR183, HIVEP1, HSP90B1, HSP90B2P, IL12A, IL4I1,
MAP3K20, MCTP1, MOCOS, NEDD4L, NFKBIZ, PIM2, PMAIP1, PRDM1, RASGRF1, RBM47, RFFL, SEC11C, SH2D3C, SOCS3, SQSTM1, STAT3, TCF4, VPS4B, ZBTB32

Study: PMC8322331
